(E)-3,4-Dimethoxycinnamic acid
Homo sapiens, Probes & Drugs

Targets (6):
- ALDH1A1 (aldehyde dehydrogenase 1 family member A1): biochemical pActivity 4.65
- ALOX15 (arachidonate 15-lipoxygenase): biochemical pActivity 4.4
- HPGD (15-hydroxyprostaglandin dehydrogenase): biochemical pActivity 4.7
- HSD17B10 (hydroxysteroid 17-beta dehydrogenase 10): biochemical pActivity 4.6
- KDM4E (lysine demethylase 4E): biochemical pActivity 4.45
- MAPK1 (mitogen-activated protein kinase 1): biochemical pActivity 4.6
